microRNA set: mir-192
Organism: Homo sapiens
Source: miEAA, miRBase Family precursor

microRNAs (2):
- hsa-mir-192
- hsa-mir-215
